Organism: Danio rerio
Source: Gene Ontology annotations
Aspect: biological process
Evidence codes: IDA direct assay

Genes annotated directly (1):
- arpin (actin related protein 2/3 complex inhibitor): involved in, IDA PMID:24132237

GO term: directional locomotion
Self-propelled movement of a cell or organism from one location to another along an axis.
Identifier: GO:0033058
Parent terms: is a locomotion
